Organism: Schizosaccharomyces pombe
Source: Gene Ontology annotations
Aspect: biological process
Evidence codes: IBA biological aspect of ancestor; IEA electronic annotation

Genes annotated directly (3):
- cir2 (electron transfer flavoprotein-ubiquinone oxidoreductase): involved in, IEA; IBA
- cox2 (cytochrome oxidase subunit 2): involved in, IEA
- sdh1 (succinate dehydrogenase Sdh1): involved in, IEA

Further genes annotated to more specific terms (28):
- cob1 (cytochrome b, Cob1 (predicted))
- cox1 (cytochrome oxidase subunit 1)
- cox12 (cytochrome c oxidase subunit VIb)
- cox13 (cytochrome c oxidase subunit VIa)
- cox3 (cytochrome oxidase subunit 3)
- cox4 (cytochrome c oxidase subunit IV)
- cox5 (cytochrome c oxidase subunit V)
- cox6 (cytochrome c oxidase subunit VI)
- cox7 (cytochrome c oxidase subunit VII Cox7)
- cox8 (cytochrome c oxidase subunit VIII)
- cox9 (cytochrome c oxidase subunit VIIa)
- cyc1 (cytochrome c)
- cyt1 (cytochrome c1 Cyt1)
- emi5 (succinate dehydrogenase subunit Emi5)
- erv1 (sulfhydryl oxidase)
- etp1 (monooxygenase-ferredoxin fusion protein)
- nde1 (NADH dehydrogenase)
- ndi1 (NADH dehydrogenase)
- qcr10 (ubiquinol-cytochrome-c reductase complex subunit Qcr10)
- qcr2 (ubiquinol-cytochrome-c reductase complex core protein Qcr2)
- qcr6 (ubiquinol-cytochrome-c reductase complex subunit 8)
- qcr7 (ubiquinol-cytochrome-c reductase complex subunit 6)
- qcr8 (ubiquinol--cytochrome-c reductase subunit Qcr8)
- qcr9 (ubiquinol--cytochrome-c reductase subunit 9)
- rip1 (ubiquinol--cytochrome-c reductase catalytic subunit Rip1)
- sdh2 (succinate dehydrogenase iron-sulfur subunit protein)
- sdh3 (succinate dehydrogenase cytochrome B subunit)
- tim18 (TIM22 inner membrane protein import complex and succinate dehydrogenase (SDH) anchor subunit Tim18)

GO term: electron transport chain
A process in which a series of electron carriers operate together to transfer electrons from donors to any of several different terminal electron acceptors.
Identifier: GO:0022900
Parent terms: is a generation of precursor metabolites and energy
Child terms with annotated genes: respiratory electron transport chain (30); P450-containing electron transport chain (1)
